# GO0006110 regulation of glycolysis

Organism: Rattus norvegicus
Source: miEAA, miRWalk GO mature

microRNAs (1):
rno-miR-290
